microRNA set: intracellular transport of virus
Species: Homo sapiens
Database: miEAA, miRPathDB GO Biological process mature

microRNAs (15):
hsa-miR-125b-5p hsa-miR-130a-3p hsa-miR-130b-3p hsa-miR-15b-5p hsa-miR-181b-5p hsa-miR-221-3p hsa-miR-301b-3p hsa-miR-30a-3p hsa-miR-34a-5p hsa-miR-4295 hsa-miR-615-3p hsa-miR-6508-5p hsa-miR-652-3p hsa-miR-8067 hsa-miR-93-5p
